Epididymis (part 3 of 4)
Homo sapiens, Enrichr library Jensen TISSUES

Set type: genes or proteins expressed in a tissue or cell type
Resource: http://tissues.jensenlab.org/

Genes, continued:
DBNDD1 ZNF280B RANBP17 CTSD FAM120AOS MPND MYO7B VAT1 FHL2 BCL2L10 IL36RN ACO1 PKD1L1 EFCAB5 ITGB4 MON1B TOP3A LBX1 TMEM231 HK2 XIAP WSB2 CD209 CHST12 ITPR1
PALMD DRAXIN PTGES POTEE SS18 CWC25 SLC2A14 LINC01558 GAGE12J PTMS SLC17A4 USP54 BIN2 EFHC2 ARHGAP21 CLEC4M HSP90AB1 CACNA1H SLC22A23 DEFB125 OR10Z1 ANKFY1 NFU1 PAFAH1B3 PCIF1
KDM7A EIF2S2 TTLL4 MRPL45 ABCG5 ZNF738 PTGR2 TMUB1 CRYBG2 PCSK6 SPDYE4 RASAL3 KCTD16 SGSM2 DSTYK ADA2 DARS1 FAM117A PRKAA1 RTN4RL2 TACO1 NEUROD1 ASPH DNM1 SLX9
RBM20 ISG15 DNAJC13 GPR160 FAM171A2 ARID1B ZBTB11 CCDC146 SNX32 OR52I2 COG8 NCOA3 PA2G4 CS ME1 CASQ2 ACOXL LAMA1 PLAAT5 ANKRD35 TSPAN9 C10orf90 CARD11 RPLP2 EFNA2
PRSS8 RPS6KA2 DHH GCDH POLR1D MAPDA IARS2 KCNH8 DRC11 PCGF5 ALDOB SIGLEC6 PXYLP1 LYSMD2 EP400 ANKRD27 FMO3 M1AP PTPN3 TYSND1 CEP57 VCPKMT RRAS2 TNFRSF13B PSMD8
CD164 GARS1 FAM53C WASHC5 TBC1D15 METAP1D CD274 KCNG2 KHDC3L PATZ1 AIMP1 MYD88 PTGS2 ZNF385D RBM48 EPHA6 RBM47 PHF23 C16orf89 TRIM3 GTPBP10 GSTCD SLC60A2 TESPA1 YY1AP1
MRPS7 EEF2 CLIC2 RLN3 TBCE SCN7A SNRNP25 MAVS C2CD2 POLR2J3 HEPN1 KCMF1 CENPA PPP1R21 GNB1 XRCC6 LRPPRC FDPS MRC1 NXN H2BW2 MAN2A1 ALDH1A1 AAAS ECM2
PLSCR5 RGS5 IRAK2 SORT1 STX10 NIBAN2 RASA3 POLR2H TCP11L2 FLVCR2 TUFT1 DLX4 TIFA GPR143 ATP6V1B2 RAB11A YIPF4 USP22 GDI2 TPR GSTM2 CCT2 POSTN GRWD1 MEGF6
KLHL20 COIL DNAJC9 CELF1 CLDN8 RPL8 ZNF516 SCG3 GFM1 UNC5C CHMP4B TMEM164 PLPP1 MFNG FGFR4 LRRC4 RPL30 C1QB PTGES3 PACSIN3 RRP1 SPAG6 ESPNL TGM5 PRRC2A
C20orf202 TBC1D3C STRA6 VPS45 NUFIP1 RAB6C MPHOSPH9 SNX30 GSTO2 OSBPL8 CBR4 KAZN TRIM71 SLC5A2 MGME1 CLEC4D HACD3 LMNB1 NR1D1 SH3GL1 H2BC9 RGPD6 IQCC FNDC9 GPRASP2
IFT122 DRICH1 SNX12 KDM3B RGS10 HDC CRTAP CEACAM19 SOWAHB CYTH3 AKAP8L ZNF44 ANXA13 UBR4 SPHK1 ZC3H18 BMPR2 UBA3 FCSK BICD2 CEP112 MRPL42 SCAF11 AURKAIP1 DOCK11
ZP1 MND1 RNF26 EEIG2 FN3KRP LRRC18 NUMA1 CD247 PSMA8 EPHA3 MED12 KIF9 SHANK2 OGG1 LHX1 ARMH4 DNM1L SH2D4A SFXN3 HMGCS1 PLA2G1B MAN1A2 MYH15 ALDH3A2 OSBPL7
CRISPLD1 PRKN CEMP1 SPINK2 FCER2 BORCS6 DTWD2 BCAR1 CPNE7 CLEC16A COL13A1 GORASP1 CD99L2 SUN2 C6orf52 KRT73 SIRT4 BTN3A3 GTPBP3 VWC2L CAMK4 ZFYVE21 NUAK2 H2BC12 SLIRP
PSIP1 OSBPL5 BCKDHB CTAGE8 EPHX2 SPIN1 ACAP1 TMC4 SWT1 PBX1 VENTX BRCA1 BGN GP1BA PRKCB HAND2 TLR8 ZER1 CWC27 RSPO2 MAK MAP2K5 FBN1 CDRT4 SGPL1
BRWD3 MSN MRC2 ANKRD34B UBXN10 NTMT1 CFTR GOLGA7B NUP88 MIOX SLC6A17 DKC1 MIGA2 TMTC4 EPHB4 AK4 NUTM1 PTCHD3 CRELD2 STIP1 PPRC1 NUMB GSTA5 QSER1 SLC5A3
ACO2 COMMD5 F5H2M6 KEL FAM227A FAM199X UBA1 TENT4B UQCC2 TMEM44 PIGR ATP10B AC002321 RPS5 PGR TTC22 ZDHHC3 AJM1 LOC100653515 LOC100506127 GPR179 ZNF592 PIP4K2C CFAP20 MAPRE1
SMAP1 ACP6 PDP1 RIC1 GSDMD HEXA CCDC97 NDUFV2 B9D2 SHB LYPLA1 NPTX2 DSC2 FIGNL1 SV2C SLC13A5 LRRC63 BMPR1A COPZ2 DDX50 ARNT2 CAVIN2 TRIM28 H3-3A MPHOSPH10
HHIP TMEM41A SOWAHC SEPTIN8 N4BP2L2 ANP32A GPR183 ZNF48 AP1AR TXLNB CA7 SLC22A7 FAM167A-AS1 TMEM259 FGF19 PICALM CYP27A1 MAB21L4 LOC100506302 BCLAF3 PCDHB8 CREB1 NFKB2 GSR TAF7L
EZR SBNO2 SPR TOB1 CALU ACAT1 D3DNK7 TRIP4 TCIM ACTA2 ABCB10 ELOA DISP1 KRT75 MAP2K6 CAMLG B3GALT5-AS1 SOCS3 EYA4 ALG5 HSDL2 DISC1 PNPLA7 C1RL ZNHIT1
SLC25A15 MAGEF1 METAP1 GPT2 CYP2R1 SLC33A1 FANCC NKAIN4 ADGRG4 Q9P1D0 PPP4R1 TBX22 PRM3 C1orf52 SLC49A3 TMEM150C DEMA1 NOTCH3 TBCA BOC C8orf76 NUDCD2 EBAG9 RBMS3 WDR1
MDP1 SIRT5 KAT5 SLC1A6 SRSF3 ZBTB4 STAM TNNI1 ZBTB25 HDDC2 BMP2K MOS OR9K2 TTC23 SNX16 HPD ATOSB NEMF G3BP2 RAC2 PFN2 SLX4 TSPYL1 GALR2 MIR1-1HG
RTL4 AIM2 MORN4 ENPP4 NES ZNF345 ROPN1 SFRP1 CPE SNRNP27 CCDC102B MEA1 MYCBPAP LIPK PHPT1 GABARAP GALP SNN CLPX PRPF3 ACSL3 MZT2B FNDC3B TMEM187 LILRA4
MOGAT3 SLC1A5 FNDC4 CAPZA3 GUSB TLDC2 VASP PECR FIP1L1 USP28 OR1S2 SLC39A10 ZHX3 HSDL2-AS1 RNF19B PRSS38 DHFR DPEP2 IDI2 HAPLN3 SMO DEK OAZ3 SECISBP2 XPNPEP1
JTB HNRNPA3 MRPL1 CLCC1 PRMT6 CCNB3 H1-4 PUF60 DLX6 PABIR2 IGIP MAP4 ZC2HC1B TACC3 PCDH1 CLDN6 DACT1 HROB HELT FABP12 SEC24D ZNF805 OAS1 YWHAE CCDC51
FANCD2 DNTTIP1 PLPBP TDRD5 DVL2 NMUR1 USP21 TSACC OAS2 FAT3 ESAM MAP4K1 KIF16B TSLIG2 SLC20A1 RASAL2 TM4SF1 ATAD3B CLIC3 PPP1R3F USH1G VWA5B2 U2SURP DGLUCY SGCG
ZFP42 ZBED11 DNTTIP2 ANKRD61 RABAC1 Q6ZUH9 KLHDC8A PSAPL1 CCKAR COX5B FLOT2 SELENBP1 RCAN1 MTX3 ARHGAP1 TAS2R39 GTF3C2 TEKTIP1 EDF1 FBXL4 ATL1 TBX3 DNMT3B FAM209A BMPER
RIIAD1 DNAI3 RPS6KA1 LIMS1 GPC2 LAS1L UBR2 MRPL57 TENT5C PLEK LMO2 SUSD3 EML4 PSME3IP1 FTO IFT38 KLHDC2 ZNF672 SLC9A5 ITGA3 PTPN20 TMEM255A PFN3 ERAP2 STEAP1
SLC35F4 PLG NADK2 GJD3 HJV ETV5 AP1M1 SH3BGR GIMAP6 HAL SLFN11 ARL6 TTLL12 PAGE3 ZNF195 SDHAF2 CCL23 TTC28 HEPH CISH KLKB1 CLASRP TBC1D3F TMED8 DDX55
DLX3 ZNF22 SMIM19 MELK TIMCC RRAS RLIM MCM6 ERCC2 CIAPIN1 ZNF503 DHRS1 C9JYP6 SEMA3A PPHLN1 TMEM74 SERPINA6 B3GNT5 TMC7 SPINK5 PRKACB ZCWPW2 PDCL ZNF146 BMP6
XRCC5 ADPRM BPIFB3 THBS1 PNMA2 RAB39B CSE1L KIAA0087 HSPB6 TBATA TMEM52B PSMA2 PMFBP1 CEP70 ACVR1C PODNL1 CLCN2 ASB10 SLC16A1 VEGFD SCNN1A TUBG1 CNTN3 CDKN2B ZNF587
CYCS FAM110B LCORL STRC SNAPIN MTMR1 TBC1D16 TEK IRF3 TXNDC17 SLC7A4 LRRC61 SULT4A1 NKD1 FLRT1 FKTN LRRC46 LCT YU007 WASH4P RNF187 PTK6 CDCA7 GGT1 RAB29
NOL4 DEPDC5 ACOD1 D2HGDH PCSK9 SCGB2A1 ADPRS BBS5 MAGIX CLTC TCEA2 AMPH CHTOP RNF150 DRC9 DSG4 EIF3CL ELL3 CREB3L3 RYK CLHC1 PCTP TMEM176A SEMA4G TROAP
FAM91A1 GBP4 DIPK2A CAMTA1 ZNF189 KLHL25 GALNT5 ZNF688 PLEC NFKB1 RAB11FIP3 CTAGE4 SAT1 PIK3R4 TRMT2B UNC13B ILDR1 CLCN3 RAB1A C21orf58 PARP11 GRK6 ECSIT WDR47 TANGO6
THBS2 DUT DOP1A HSPBAP1 NCKIPSD CXADR LPAR4 I3L0A6 INSR WAPL CHMP4C CATSPERZ MATR3 KRT18 CRACDL FAM47B EVX2 TM4SF4 IMMP2L KCNK5 ARSA MAS1 NLRP13 THAP5 MEIG1
FOXO1 WWC2 TNIK RRM1 MIR1915HG ZBTB10 KLF2 MBD6 H2BC21 SCNN1D P4HTM WIPI1 DCLK3 PRRX1 MRPL11 H1-3 LIMK2 CEP68 TTC21B OTUD1 ENOX1 NDUFB7 XPC SPAG17 PURG
SHANK1 WDR43 GCAT PMVK RNF145 LY75-CD302 LYZL6 USP17L2 DUSP23 MTURN TSPAN19 FCRL3 PDGFRB ZYG11B SCAPER EIF5B TNFSF15 C5AR1 PFKM CRYBB3 YIPF6 MAGT1 WFIKKN2 GPBAR1 WDR49
KANSL1 CHIC2 RAD51 TIMM9 NSL1 RPL19 MMAB GNE RTL6 P4HA1 TRIM59 NRCAM TBC1D25 MFHAS1 ZC3HC1 ZNF574 ZNF565 ATF3 RNF175 UBE2W CPEB1 PPP1R16A NGFR LEMD3 ELMOD3
ATG4B WASL ANO2 DBT MORN5 ZNF35 DMRTA2 PAX6 LKAAEAR1 TMEM144 KCNMB2 THADA NANOS3 RNF38 ESRP2 PCGF1 ITGB3BP GLYCTK EIF2AK1 PPIH RASSF1 FRZB FARP1 TOB2 SQSTM1
NCCRP1 BCS1L TFAP4 MAP3K11 HDAC1 PIM1 SPART DDX24 BSX SLC18B1 DUXB BASP1 BEX2 EIF4E2 SAMD9 CSF2RB MRPL52 MYNN CFL1 PARD6B A2M CASP16P APRT INPP5B SRBD1
PDZD2 AGMO PPP2R3C ITFG2 PIK3C2A TADA1 LENG8 ATP2B4 RARS2 PHTF2 FAM43A MANSC1 IDO1 NANOS2 RBBP5 AP3B1 RPP30 ETV6 ATPAF2 BTBD7 MACO1 PIGM A-575C2 ZC3HAV1 CT45A2
ZNF100 JADE3 COPS9 GNS ID1 SLCO5A1 LRP1 PCGF3 PPARD NTHL1 NLGN1 GTSF1 EML2 PCNP OGDH LTBP4 CDKN2D ADGRL2 TBC1D13 BEND3 RSL1D1 OTULIN SLC35D2 THAP7 SIK3
REP15 PRKAG2 ZNF391 CTDNEP1 PNCK ATP6V0D1 MCCC2 LRRTM3 PCMTD2 CDC27 WFDC2 STYX DNAJB4 CDK1 LPIN1 PRR7 C2orf76 CFAP418 PCCB HERC3 GRIN2D PARD3B TMEM273 P4HA2 USP14
OPHN1 GNAQ EIF3E RIOK2 SMC3 GNAI1 FH CCIN RILPL2 KPNA6 GLT6D1 LAMC2 NBEAL2 TPT1 GPR78 FUBP1 AFG1L PRR32 UQCC3 VRK3 ADAM10 NMRK2 PCARE KCNH3 PPIC
CHD1 CCNH MARVELD2 LMF2 POLR2F FNDC3A OPA1 KCNQ1 RASSF4 NR4A3 TMEM204 INTS10 FSIP2 CNNM3 PKHD1L1 MRPL41 TECPR2 CACNA1D CD300A GNA12 GMNN IL4R RFFL NIPSNAP3B HSP90AA1
ST3GAL1 E7EMW9 ADA CLEC3A CLEC4F GOLIM4 AHDC1 CCDC90B PAGR1 TFEC C17orf100 KPNA2 KDSR ZFP3 NAE1 IGF2BP1 DUSP1 SNX15 ANKLE1 MARCKSL1 ABCC10 LY6S-AS1 DLEC1 OR10V1 DNAJC5
GREM2 LRTM3 FRK CMBL ZNF768 SUMF1 CDKN2AIP MIB1 HIP1 MGAT1 FAR2 RIMBP2 NFE2L2 PRKAB2 EFNA5 WDR37 PARP12 STXBP2 PRKD1 LINC01565 NUP210 ARID3A ZSWIM1 GNB3 MKS1
LYPD5 H2BC3 CCDC124 TIPARP BCLAF1 RTKN AP4S1 RDH16 TIPRL MMAA FBXW10 GATAD2A FN3K TMEM184B CALHM1 SF3B1 NIPSNAP2 NDFIP2 LRP2BP ZNF470 SCRT1 LMAN1L ING2 RABEP2 STK32C
SNRPG CLEC2D KCND1 RASA4 GZF1 UFC1 ZSCAN29 ARHGAP20 SCEL RTN4IP1 JPT2 UBA7 NKX3-2 LRRC37A2 ACSL6 PTPN2 USP31 IGSF10 MRM1 PTPRM SYNJ1 OPRK1 MAD1L1 BBLN THAP11
THAP4 OTUD7A POPDC2 MBNL3 OR5L1 CHORDC1 DEFB113 PRRX2 SPAST SYT9 LNX2 MORC4 DNAH8 FRG2B CSTB ITGB1 NEURL4 CYP4Z1 ANXA4 SUOX AQP11 SCAMP5 ADAD1 THAP12 CRKL
HNRNPR SLC22A24 REEP6 TMBIM1 EIF2B2 NKAPD1 OSCP1 LGALS12 NCSTN ZNF226 REST KRT5 GRIA3 ATXN7L3 MYH7 BSPRY ZNF267 LIG1 EPB41L1 TMEM87B RARS1 TSKU ALS2 NID2 HSPA14
KDM1A PTGES2 NLRP14 JAM3 DYRK4 PLCXD2 WNT3A CXXC1 ATG16L2 FAM217A TUBB4B VDAC1 ASAP2 PRSS54 EPC2 TNS1 KMT5B TOR1B PEX2 CBX3 CBR3 TCEA1 TMBIM6 HMGN1 MTERF4
SPATA2L SLFN12L KRT37 ZKSCAN5 NCLN EVA1B SLC35D3 ZNF397 DDIT4 HID1 HABP4 BPIFB6 CD9 ZCCHC2 TNFSF4 SLC2A13 TNPO3 AARS2 VAT1L ADCY4 FAM124A H2AC8 REPS2 MOCS1 ASB3
CRTAC1 NTAQ1 HSPA2 TRIM69 RHOT2 CEP350 HEPACAM2 AMIGO2 STX17 ZNF341 PIGU PPFIA1 RFX3 TMEM165 GALNT15 ESYT1 MAF1 ATP8B2 CPA2 RALBP1 TOMM70 ABCA2 R3HDM2 LAPTM4B NPR3
ASCC1 ZNF395 GASK1B FAM170B PLEKHF2 MMP3 PARP2 EPHA10 ANKRD18B ADAMTS10 BTBD3 SLC6A7 AARD INKA1 TM2D1 SPMIP10 THAP10 SLF2 NEDD1 ZSCAN31 DEPP1 SLC22A17 RABEPK EXOC3L4 SHPK
DHRS7 RAB21 AL592170 RHEB FNBP1 SRSF6 CTNND2 ANXA6 ZNF483 SHARPIN LEMD1 PURB FAM169A PHLDB3 ACSL1 COMMD2 SALL1 ACACB SMG6 APOL1 CTSB FFAR3 RIC8A E7EPV4 ADD3
SCGB1D2 HMOX2 APOH ART1 ANAPC16 TAF13 HNRNPF HDGFL2 GPATCH2 SORBS1 HIPK3 SREBF1 C9orf72 SLC36A2 MCEE QRFP EIF4EBP2 ATG2B SPDYC SURF6 ASXL3 CSRNP2 STOML1 TMEM107 SEMA3D
RREB1 SPIRE2 MIEF2 LITAF ESYT2 ALDH7A1 MORN2 NECTIN2 MRM2 ALDH4A1 KCNJ13 SH3RF3 EFCAB9 SHTN1 HNRNPUL1 TIPE3 SNRPA NUP93 ECHS1 CFAP70 WDR3 C19orf12 STAC FOXO3 ZNF619
FAM81A CDH6 MARCHF10 BLVRA CHST11 TTC5 STARD6 MRPS9 VAPB HDGFL3 MMP10 UXS1 MTMR3 ADCY1 SELENON ARHGEF3 ID3 OXCT1 WFS1 NBPF6 AGPAT4 RIMKLA NKX3-1 GOLPH3 C10orf88
AOAH APOL5 MCF2L RRS1 EDC4 AC145205 IGFBP7 EIF4B CRADD PRAG1 RNF139 PITRM1 TCERG1 ARMCX3 NLRP3 PNLIPRP3 FKBP9 CERKL POLR2A CNIH2 DUSP8 LOC100128264 MTHFD1L KLK12 SLC35F2
NDUFAF3 SOCS7 KNDC1 IL36A ADAM15 METTL13 DDO SLC10A4 ISX MRPS15 RNGTT OLA1 STAT6 HLA-DRA SMTN FIBCD1 SLC25A11 EARS2 IGF2BP3 OTOF UBFD1 ST7L WNT16 KLF15 TRANK1
C9orf78 NCKAP5L DTNBP1 GPR135 INPP5A DLG4 TUBB6 COMMD9 TUBGCP6 CCL17 ZNF695 LPIN3 CDH9 VCF1 RGS4 CRISP3 B5MC12 AUH PPP6R2 KIF3B SSH3 ANKS1A DNAJC28 SIL1 NEDD4
PMM2 MSRB3 KCNIP1 HADHA MKLN1 NECTIN4 COPS3 MRPL58 RUNDC3B PLEKHG6 DEFB133 CRTC1 EIF3D SRP68 IDH1 ARHGAP44 PYROXD2 SRD5A1 NDUFS5 TWNK H2BW1 HERC2 PSMA7 OXTR EIF3C
BEND5 PPP1CC STAG1 HSPG2 MDN1 UBR5 SPOCK1 SPTBN2 PCDHB1 KIF4A PODXL2 POLR3H DNAJC10 YLPM1 CDS2 KIFC3 BCL10 GRIA2 OR51B5 DAW1 BRI3BP CIITA OTOP1 APBB1 CPN2
CCDC18 KDM8 CSH2 GALNT6 LPCAT2 KLHL4 PRSS36 B4GALNT1 FKBP11 ZFP69B DNAJC17 QDPR LAP3 COX8A PPP4R3A CSNK1A1 CD34 GTPBP4 AAR2 RRP1B SARS2 DNAJB2 TINAGL1 CYP24A1 ATAD2B
C7 MYO6 NUCB2 KDM5B APIP MATCAP1 GPRIN1 UPK1A FBXW8 CAPN14 TIMM8B CCNI ADAMTS9 FES ALPK1 TRAF5 NDST1 NANOS1 ARMC6 COA6 MIGA1 TATDN2 SCAMP2 LY86 HCFC1
SLC26A4 RIN1 HIVEP2 CLYBL DNAI2 RASGRF2 UBE3A GRAP2 OSTM1 UNC5B CDKAL1 ELMO3 MYH8 SKAP1 CACNG3 SNX22 CD19 TIMM10 NEK4 ILRUN MON2 GPLD1 GBGT1 RUBCN TTF1
HYOU1 GBP7 CLEC4C RNF43 TMEM190 DGAT2L6 TRIM73 KRT71 MXD1 GAS6 B2M MTARC1 BRD10 TMED6 TMEM68 OR51Q1 TEX26 MAP7D3 BMERB1 GJA5 ZNF75A BACH2 FAM131B TBCK HS6ST2
GCLM FLNC LAMTOR1 SLC7A10 GPRC5A CA14 GORAB TCF20 CAPG PRKCG LRRC75A EDDM3A ECRG4 ENG LIPJ IRAG1 DCP2 PYURF KIAA1549 RFNG ZNF665 RMI2 JDP2 AFP TTC38
SPRYD4 ADCY7 TMPRSS11F RPL36 EML6 ACOX2 FAM24B CTH UBE4A UBL7 ABHD3 PIGS NDUFB4 CAVIN4 PLCXD1 PFDN2 RBP7 CLDN5 FLVCR1 SCNN1B SPINDOC ABHD11 SRR TP53RK TXNL1
DPEP1 TNFSF14 CDK5RAP2 SPEF2 CKAP2L SLC6A8 TMC1 MACF1 CIZ1 DNAJC18 DMD ABCA3 ARL11 CSGALNACT2 SLU7 POLR1E BCL2L15 TM2D2 ZYG11A S100A9 KDELR1 AXIN2 MTDH EIF4G2 MBNL1
CFAP92 NHSL1 EFCAB14 AMT KPNA1 ZNF445 MLKL BNIP3L PSMC5 SLC4A7 ZNF513 CDC20 ALMS1 AFF4 SKIDA1 AUTS2 LRRC53 MAPK1IP1L NUDT6 SNAPC5 GPR3 SAP30 STAT2 MRPS22 MAPKAPK5
SERTAD4 RPL32 OTUD3 SCRN2 ECI2 YIPF3 NEK1 UNC93B1 EVPL ALDOA MYL9 HS3ST5 SPP1 ARFGEF3 PHKA1 KCNJ3 PTS GSTM3 HAT1 TMC5 HMCN1 RAB1B ASH1L ANXA5 PKIA
P2RX3 AFAP1L1 EFNB2 MIF SYT17 GMPPB TXNDC5 SNIP1 KDF1 PI4KB LAMC1 DCAF4 LGR6 SEPTIN6 MCM7 LUZP2 COA5 RILP ADAM32 SYNE2 PRKACA E7EN36 ZRANB1 ABTB1 MRPL16
PLAAT3 SMAP2 ZNF572 AKAP17A ATP13A3 FGFRL1 CNOT12 COG5 PLD5 TENM3 SGSM1 F2Z313 ARHGEF11 FAM177A1 CRABP1 CBLIF WDR6 EEF1B2 FGL1 CDC37L1 ELOF1 PCCA IRX6 TST MLYCD
VCL SASS6 LTK NMD3 BTNL8 MED27 PRSS21 HNMT CCL2 CXXC5 SLC17A5 ASIC4 HIRIP3 CHRD TP53AIP1 ZNF165 PLK3 DDX42 PGP TARDBP FRMD6 TRIT1 ADRM1 AHCTF1 ZDHHC11
LINC01556 HAUS5 TMEM39B APBA1 TPSD1 WWP2 YBEY KBTBD4 TDO2 ARID5A LIMK1 HSPA1A ALAS1 VPREB3 ARFGEF1 F5H898 CRY1 PPP3CC ATF4 EEF1AKMT1 CPAMD8 SPNS3 PGF FRG2 PROCR
KYAT1 NUDCD1 ZNF185 AASDHPPT VWA8 CAPN7 TBX5 KCNC2 ZNF627 CHPT1 HTR5A DERL1 MTHFS HADH PKM AACS STK26 GALK1 ANGEL1 CFAP77 ASPRV1 KRCC1 C11orf68 ATP6AP1 PDE9A
SENP7 BTG2 PTER LEP LYPD1 HLA-DRB5 TOMM40 LINC02897 ARL6IP6 PCDHB4 SACK1B POTEJ TOLLIP LRIG3 CHERP COL5A1 CALCR TPP2 MAPK8IP2 ZNF462 OPA3 CERK TFDP1 MAP3K4 PTPMT1
FYB1 FTSJ1 TTC9B CYGB TBKBP1 PEAK1 HPCA SAXO4 ZNF789 NUP62 LINGO2 LOC100128374 CDC37 KXD1 NIPAL4 ILF3 UNC93A C1orf220 CCDC15 SCAND1 AZIN2 MBIP GABRB1 BAX SNX8
EVI2B TPCN1 CANX BRIP1 SPX VIT SLC19A2 HTRA1 TMED5 COL6A6 ZNF484 BUB1 H7BYR5 MYORG CMTM2 CST11 TRIOBP ATP2B2 CCDC198 BYSL EXOC5 TSPAN15 MAPK8IP3 ZFPL1 ADGRL1
SYNPO2L ZNF426 MIR9-1HG UBE2F TPRN GNA13 TMEM126B ASIC3 CIB2 FNBP4 USP17L10 EEA1 TDRD1 ZNF347 LPIN2 CCDC13 PTGR1 LCNL1 VGLL4 KIF18A YJU2B NOL10 PPM1N ALB KANSL1L
OBI1 DEFB112 TMPRSS9 TEF IDH3G PPIB DPY19L4 BTF3 TMEM200C COX6A1P2 CPT1A LHX6 COPS7A LZTS2 BDNF GFOD2 OR5A2 UTP18 SLC7A14 MTRR PEAK3 NSUN5 RIBC2 ZNF431 CEACAM7
ACCS SRM NME6 BBOX1 WDR20 ZC3H11A CALHM3 CATSPERG DPH5 CASTOR2 COL27A1 SF1 DNAH10 EQTN GLYATL3 PCYT2 ZCCHC12 SERPINB3 SUMF2 TNRC6C YWHAH MSLN NETO2 GNB1L KIAA1755
IZUMO4 PRMT9 CCDC185 PSMA6 PTPN9 CNPY2 FJX1 SLC22A5 MYO1E BST1 DDX18 IFT81 LRRC1 VASH1 TMPPE GALE NDRG2 TYMS GLUD2 PSMD14 CMAS NXT2 RAB19 LRRC55 RPF2
SCO2 RIT1 ZMAT5 CHRM4 DAND5 COMTD1 TEP1 CAPNS1 CD59 SSMEM1 SIGIRR NPLOC4 TMEM138 DYDC1 ZSCAN5B SMN2 C9orf163 TANK TRAPPC3 TOGARAM1 PP2D1 MAU2 MRPL55 PUS7L MINAR1
CCNC GTF2H3 KRABD3 ABCD4 NR2F1 TREM1 AKR1B1 RAP1A PAXIP1 NRIP1 SLC13A4 RAB18 SNX1 PRRC2C TRAK2 TIMM8A ZNF518B SENP1 TGIF2LY ARHGAP42 EYA2 ATP6V1B1 PLA2G12A PROM1 MUC15
SPATA31F1 ALG10B GSTA1 LRRC2 SEC14L1 NPPC EMID1 MRO PLOD2 DSN1 ME3 LRCH4 ARMC8 SPN ZNF652 TMX3 SLC15A5 ZNF530 SLC12A2 PPME1 HDAC3 IFNA8 COMMD3 FLT3 PDCL3
WNT10A CPED1 SGSM3 ABCF3 ZNF66 C11orf58 PIGX SPATA24 SLC47A2 SLC27A2 CGA GABBR2 ZNF500 NR1I3 SECISBP2L PDK2 FKBP14 CYP2W1 RIPOR1 CNTNAP3 IL36R DCTN2 CNTN1 SH2D4B RPP25L
IRF8 CRTC3 IFNA7 CCDC25 DYNC1LI1 RCOR1 MIPEP GMCL1 B4GALNT2 MRPL38 TRIM11 S100G ELK1 FAM163A RGP1 CA6 KIFC1 OR10J3 PIH1D2 NOAZFP COPE ABHD8 PFAS SFXN4 PIN1
RAP2A BCAS4 FMNL3 CSKMT DLK1 ZNF251 GUCY1A2 SPMIP8 VCAN MEN1 SYT6 PNKP SLC25A30 GRIPAP1 MDM4 JAKMIP2 CCDC180 C8G BTN2A2 DICER1 OPALIN NF1 RAB28 TTN CCDC175
PDZD8 ZSCAN5C GALNT16 APP SSTR2 GMEB2 CD3G ARHGAP29 SPANXN4 NEK10 NCF2 SNRNP200 TSPAN6 CATIP H1-2 VSTM5 AQP12A ITPA SUCLG2 EID2 TIMP1 KIF25 ASB9 OXA1L WDR24
EXOSC10 UBR1 TBC1D2B CLP1 KCNJ15 BARD1 ANKRD20A4P ACOT9 GNA11 RTL5 AASDH STS ITGA9 CHCHD6 ZNF177 BET1L DUS1L TCF7L2 RAB39A CALCRL RRP8 RFC1 ZNHIT6 NME1 ZNF573
GFI1B ACLY GSTM1 ENDOG MX2 FKBP15 ZNF300 HLX SBDS BMX MCM2 GPR62 CT83 IQCB1 TREM2 IER3IP1 RAMAC CREB3L2 SRRM4 CKAP4 CASP4 SH3TC2 POC1B EIF2AK2 PLBD2
CDK2AP1 SEPTIN9 ACTL6B CCDC80 SLC16A6 CDAN1 CSF3 WDR44 BHLHE23 LOC100131514 TRIM8 TRAM1 TTLL10 DEUP1 OTOP3 KCNMB3 NIT1 SAXO6 ZSWIM7 FNDC1 CHUK GSTA2 FPR1 C17orf75 SLC22A14
ZNF287 S100PBP CSF1R NMS VRK2 CNR1 TIMP4 PIGQ HGS CCAR2 PNPLA8 UBAC2 LMBRD1 YPEL2 GLB1L3 RAPGEF5 EDA PARK7 ZNF460 CCDC92 CPT1C HTR1E PRRC2B RIPK1 GJB1
RSRC2 KBTBD8 MRPL40 CLDN4 C6orf118 FHL5 SERINC4 ERLIN1 DDX5 VSIG1 SCGB2B2 SLC7A6 EVC2 OR5T2 UPRT AMZ1 MSS51 RAB5C PPM1G FKBP1B IL10RB ADIG TTC19 RHBDL1 SF3A1
CCDC78 DIP2C-AS1 CHLSN KIR3DX1 ALOX5 PLD4 GUK1 ALDH5A1 HAS3 CCDC38 SMAD4 NLRP4 PREX1 EPN1 KRAS TMT1A P2RY6 CCN2 RNF7 RUFY1 LCK APBA2 STARD4 SPMIP7 NAGA
WWC1 CCS GC IFNA17 PINK1 DIS3 NAPA AADAT TNFSF12 NIPSNAP3A TBC1D2 SPINK13 CCSER2 IFFO2 TMEM109 IREB2 PCK2 ZNG1E NALCN TESMIN SNAI3 C1orf50 LZIC USP53 PHLPP1
EXD3 SPINK6 SBNO1 TBX21 MIER1 STK38L FHDC1 MAGEB16 CTDP1 HSPH1 NOPCHAP1 GAGE12I MYO5C PGBD2 YBX1 GEMIN8 REXO4 S100B ZNF418 S1PR5 TNFRSF11A LSM12 TRPM7 MRPL3 C5orf47
PDHA2 PLEKHM2 C1QTNF12 PTPRT RAC1 DAP TBC1D32 PEX39 NMT2 MMGT1 EPB41L5 PRRG2 ALOXE3 SMARCAD1 MTRES1 ITIH1 MAPK8IP1 TPGS2 CGRRF1 RNASE1 PSTPIP2 TKTL2 MICU2 DZIP1 ARRDC4
TTC32 GPR4 GLS2 ZNF80 NSD3 GIPC2 VAMP7 ETAA1 PCBD1 PTMA MRPS2 LCLAT1 ZNF782 P2RY4 STAU1 SMIM24 POM121C PTGS1 VPS18 LRRC37A INTS12 TSPAN33 CAMK1 EXTL1 CCNG2
TMEM131 KHDRBS2 CHD9 MICALL2 HMG20A SHOC2 PLK2 RABIF MRPS14 ELOA3BP C11orf65 KBTBD11 TKT CFAP36 SRF ZNF770 BMP4 KCNJ16 RBP5 TRUB1 KATNAL1 MRPS21 PGAP3 GLUD1 RPP14
CCDC152 RFTN2 FLYWCH2 POMGNT1 UBE2I DEFB108B LRRC17 ZNF837 ZNF700 ACOT6 SLC22A2 CTBS CCT6B RMND5A SOX4 MAOB CCNT2 DNM2 ZNF296 ARF1 UXT IL7 UBE2E2 ZFYVE19 TMIGD1
MERTK WWTR1 TUT4 LAMB3 UBC FBLN5 IFTAP TRIM2 RPS4Y1 CADM1 SPIC ATP12A GADD45G ZDHHC9 SPARC TCEA3 NUP85 GIPC1 CLCN4 COPS6 XK ZC3H12B RPS20 GALNS RNF121
DDX21 APOL6 STK10 GABRQ PIK3C2B TRAF2 SH2B2 GALNT12 RAB4A CCDC7 ACAD8 TGFBR3 EMD SLTM CIMAP3 RPTOR ZNF236 FHIP1B FAM221A ZFAND2A DMAC2 SPACA9 ZSCAN18 MYO10 SPZ1
MSL3 OFCC1 ADAMTS7 CYLD HNRNPAB A2BGT6 NKAP SCG2 USP34 ZDHHC12 RRN3 POLR2I RUFY3 STK39 MARK3 ITGA11 TMEM139 ZNF174 PHGDH JPH2 OR4K1 ZNF157 LGALS8 SLC46A2 ACTR2
CASP5 OVCH1 CFI SNX31 IFT74 CMPK1 DDX51 BLTP2 ADAMDEC1 BUD13 RPS4Y2 GANC B4GALNT3 ATP1B1 EFCAB13 UPF1 MYH2 PRDX6 DBN1 RNF25 WEE2 SMARCE1 LRTM2 ZNF362 DDX49
CLUL1 ARVCF NDUFAF6 CAPN10 WIPF3 ARHGAP18 FZD1 CLVS1 LIG4 S100A11 GID4 SH3YL1 ACSBG1 TCOF1 CALN1 CARD16 ZNF613 TPH1 LYLDT1 EIF1AY PAF1 TASP1 DNASE1L2 SIRPA ABL2
USP49 MPC2 TMEM232 MAP7D1 SMARCC2 PEBP1 HNRNPDL BLACE OR6K3 FAM174B INIP NOL7 ARHGAP15 ACOT8 PHB2 CDH18 KRT86 PDCD7 LYPD3 DIRAS1 GCSAM CD81 FURIN DIAPH3 FCRLB
RCCD1 MT3 RIGI RAD54L PDZD11 CCDC182 KCNA5 RHOU CCL21 TMEM17 COA3 TPRG1L PDE5A PRR15L CNPY4 FAM151B NT5C1A TENM2 AFG2B CRAMP1 PRR16 RPL39L PRPF19 JPH3 ORC5
APOBR LRATD1 CMC1 CD300E SPCS1 GPX4 NIPAL1 CHIA CDKN2C COL9A3 YJU2 SYCP2L SEMA4D ANKRD30B ACADL EFCAB12 TAB3 DNAH7 TMEM140 EMC3 MRPL13 MYO9A DCP1B APLNR PLD1
PPIL2 SYNDIG1L RNF19A HDAC8 VAMP4 ENPP1 MLLT6 TJP3 ID4 FAM9B HAUS2 PRKRA SH3BP4 PHF14 TNFRSF10C SPIN2B ARHGEF7 LOC100996378 DDT RSPO1 SNX4 IFI27 PARN PLAGL2 ADGRG2
ENSA SPMAP1 NAXE ATG9A LGALS3BP PPFIA2 SKOR2 S100A6 FCRLA TTC9C DNAI4 ASCL3 DNMT3L CLNS1A EBI3 C1orf35 FRMPD4 SERPINB4 SPPL3 WT1 NPAS3 VANGL2 NT5C3B SPOUT1 PPIG
XKRX SAFB2 TMEM219 LARGE1 ZDHHC17 INTS11 BUB1B RNASE11 SEC13 LHFPL5 AMZ2 SRMS UFM1 COX4I1 TMEM128 KEAP1 MRPS11 SLC6A18 ATP6V1A COG3 ETHE1 PHRF1 WWP1 ATP13A1 THSD4
SPTBN1 EIF2B4 PSMB1 GPSM2 CHSY3 MTCL1 C6orf89 B4DLE8 GYPC SLC16A9 EMC10 CLEC1A SPRY2 BUD31 PPP2R1A TMEM9 GCOM1 NRK MMS19 NPFFR1 TRPM5 ARL2 TRPC6 FAHD2B DNAH5
KLC1 POR ZNF419 OR51G1 TAX1BP1 PALS2 PABPC5 FCER1A LRIT2 GCN1 IL1RAPL1 KRT40 EIF3B PRR25 ZC3H12C SLC29A1 RNF125 CDC14A SOWAHA IQGAP3 PPP2R2C DNAJC8 ZNF449 ATP13A5 TMEM25
FAM216B KIF5B DDX46 SPATA31G1 MIA2 ACE ANO6 METRNL FAM13B CCDC154 XAGE2 DNAJB14 ZNF24 MYB ARL8B H3BQZ7 RPSA CARHSP1 EXD1 GNAI2 EXOC3-AS1 VWA1 TM9SF1 NF2 AKR7A2
MFSD11 AGFG1 LOC100996643 VTI1A DMAP1 DHRS13 GCH1 PPM1B TBC1D3B GBA1 ANKS4B VPS13C MAPK11 VIPAS39 PSMC2 CHRM2 POLR1B PLA2G2A TCF4 TOMM6 NMT1 PSKH1 PCNX4 TMEM161A EMC9
ITPKB PEG3 C12orf43 MROH1 PSMC4 LRRC14 BECN1 E9PJI5 GLOD5 PTGER4 ADCY6 CCDC178 DIPK1A ARSK ZNF584 GOLPH3L ZFAND1 SNCG LGALS3 WDPCP HIC2 TAF4 ZCCHC4 PTAR1 SIGLEC9
DEFB114 MS4A8 TLN1 LOXL3 KLF17 PIWIL3 PHF12 GPATCH8 VCX3B NAXD WIZ FUT2 WDTC1 PSMC1 GJA10 TMEM200A FFAR2 TNFSF18 MS4A18 SPHKAP LCMT2 OBP2A MAZ CISD3 ALX1
FSTL5 CERT1 LRIG2 NPDC1 FCAR MROH9 RIF1 CCDC8 GALNTL5 CD5 PRAMEF19 MMP26 KIF24 ARL13A KNSTRN ZC3H3 SLC15A3 RANBP6 RHOF ZFYVE27 ZNF34 TMCO4 GATA2 HECA ZNF710
MAP2K2 ARHGEF12 RTBDN MNMIP1 HDIP1 VPS51 ELL METTL6 ZNF213 C9orf43 LMBR1L EIF4G1 TMEM245 ZWILCH FXR1 MIS12 FAP PRDM15 SMYD2 PTEN PCDHGC4 DCAF1 CFL2 GAPVD1 TXNDC16
PMS1 RBM46 DRD1 PDS5B GSS GNAL CDCA8 PSMG2 GGN MRM3 CPXM1 AP5Z1 OLFML3 PRKCD GRAMD1C STAR SUGCT ACSM5 ABCD3 HADHB PTTG1 DPY30 COL22A1 ACAP2 CD82
MKRN2 ABCB8 ZXDB CCK PCDH10 HECW1 DUSP13B SEC31B CLDN9 DUSP12 TET2 MIA3 RNF2 ALG3 GPR132 CEP170B STT3B RPL38 USP33 HIPK1 C8orf82 PAXX HDHD5 C4orf33 TXNRD2
ACAT2 SH3GL2 ZSCAN22 EOLA1 DHX32 SLAIN1 CUL5 RHOT1 CCDC9 ZNF322 FGFR3 LRIT3 BCL2L2 DEGS1 MRPS34 SUPV3L1 PLP1 ZC2HC1C TOGARAM2 TERF2 DRD5 Q8NAX6 CENPI DUSP18 PIK3CB
GUCY1A1 CASK YPEL5 TPST1 CCND1 SCN2B CCR6 PBX3 ITIH2 TREX1 CHID1 BCAT1 ZMYND11 CDH10 SLC43A1 FHIP1A RPS28 GPC6 VWF CHKA SLC6A12 GGCX PFKFB3 DKK4 PSMB2
